GO term: phosphoglycerate mutase activity
Species: Xenopus laevis
Database: Gene Ontology annotations
Description: Catalysis of the reaction: (2R)-2-phosphoglycerate = (2R)-3-phosphoglycerate.
Identifier: GO:0004619
Synonyms: PGM
Parent terms: is a intramolecular phosphotransferase activity
Aspect: molecular function
Evidence codes: IEA electronic annotation

Genes annotated directly: enables, IEA (6):
- pgam1.S (phosphoglycerate mutase 1 S homeolog)
- bpgm.L (bisphosphoglycerate mutase L homeolog)
- pgam2.S (phosphoglycerate mutase 2 S homeolog)
- pgam1.L (phosphoglycerate mutase 1 L homeolog)
- bpgm.S (bisphosphoglycerate mutase S homeolog)
- pgam2.L (phosphoglycerate mutase 2 L homeolog)
